aromatic amino acid biosynthetic process
Candida parapsilosis CDC317, Gene Ontology annotations

The chemical reactions and pathways resulting in the formation of an amino acid whose structure includes an aromatic ring.

Identifier: GO:0009073
Synonyms: aromatic amino acid family anabolism; aromatic amino acid family biosynthesis; aromatic amino acid family formation; aromatic amino acid family synthesis
Parent terms: is a aromatic amino acid metabolic process; is a carboxylic acid biosynthetic process
Aspect: biological process
Evidence codes: IEA electronic annotation

Genes annotated directly: acts upstream of or within, IEA (4):
ARO7, ARO1, ARO3, ARO4
